mature chylomicron
Bos taurus, Gene Ontology annotations

A chylomicron that contains apolipoprotein C2 (APOC2), a cofactor for lipoprotein lipase (LPL) activity, and has a mean diameter of 500 nm and density of 0.95g/ml. Mature chylomicron particles transport exogenous (dietary) lipids from the intestines to other body tissues, via the blood and lymph.

Identifier: GO:0034359
Parent terms: is a chylomicron
Aspect: cellular component
Evidence codes: IBA biological aspect of ancestor; IEA electronic annotation

Genes annotated directly (1):
- APOB (apolipoprotein B): part of, IBA; IEA
